# Aldolase-type TIM barrel

Organism: Homo sapiens
Source: Harmonizome dataset InterPro Predicted Protein Domain Annotations
Set type: protein domain
Association: protein-protein domain associations by sequence similarity to domain signatures
Measurement: association by computational motif search

Genes (42):
ALAD, ALDOA, ALDOB, ALDOC, DERA, DHODH, DPYD, DUS1L, DUS2, DUS3L, DUS4L, GLA, GMPR, GMPR2, HAO1, HAO2, HMGCL, HMGCLL1, HOGA1, HYAL1, HYAL2, HYAL3, HYAL4, IMPDH1, IMPDH2,
LIAS, MOCS1, MYORG, NAGA, NANS, NPL, PC, QPRT, RPE, RPEL1, RSAD2, SPAM1, TALDO1, TPI1, TYW1, TYW1B, UMPS

Link: https://www.ebi.ac.uk/interpro/entry/IPR013785
